Organism: Homo sapiens
Source: Harmonizome dataset ENCODE Transcription Factor Binding Site Profiles
Set type: transcription factor binding site profile
Association: gene-transcription factor binding site profile associations by binding of transcription factor near transcription start site of gene in cell line
Measurement: transcription factor DNA-binding by ChIP-seq

Genes (2164):
DAB2IP, ALG13, EIF4EBP3, COX6C, ADAMTS9-AS2, CFAP97, CHST12, ASNSD1, CDYL2, CDC37L1, CRAMP1, AZGP1P1, CRY2, CTDSP2, DNPEP, CRTC1, ENOX2, BDNF-AS, DENND1C, CISD3, ZNF22-AS1, ARID5A, ATP6V0CP3, C11orf65, CIDEB,
AHNAK, DUSP12, CCNDBP1, CDK10, CDH11, AP1AR, CD2BP2, CCND1, COL18A1, BCAT1, BCAM, CEBPA, BHLHE40, DOCK10, CLASP2, BTG2, DARS2, EDAR, ATP8B1, CEP19, ABCB10, A4GALT, BARX2, BAALC-AS2, EML4,
BRD8, CEP170, CCDC80, ADRB2, CDC42BPG, DDX47, ACTN1, COL3A1, CFAP299, DRC8, ATXN7L3B, ARGLU1, CCDC144CP, C4orf51, CARINH, CRYAA, CYP46A1, AFTPH, BDH2, BET1, CFAP70, DPYSL5, EGR3, CEP350, RRM2,
CDKL5, CACNA2D1, ELFN1, ELF3, CCDC28B, ADCY4, COPG2, COL26A1, CAMKK1, EID2B, CENPF, ACAD11, CDK15, BACH2, DNAJB8-AS1, AGAP3, CNIH3, CEP162, DET1, CCNYL1, BRIX1, BCL2L13, PIERCE1, ELP6, DNAJB2,
ADRA1D, ELK1, ATG16L1, DNAJC25, C12orf42, CSNK1E, APBA1, DLL4, DAP, CCDC15, ACER3, CABLES1, KNL1, CYB5R5, ARRDC1-AS1, ADGRA3, DHRS4L1, DNLZ, CFP, ADD1, EFNA4, C7orf57, ABCA4, CTCF, CEP152,
DCBLD1, DDIT4L, DEGS1, ARHGAP12, CCAR1, ARFGAP1, ATP6V1C1, DKK2, CD63, ASB9P1, DNAAF5, AGPAT2, ELOVL1, CFAP126, CREBL2, APAF1, CREB1, LIAT1, YWHAH-AS1, AGTPBP1, D2HGDH, BLCAP, COL4A1, ANKRD20A5P, DNAH7,
CITED4, ARF1, ARAF, CLTB, ATM, EID2, DEK, CHRNE, CXADR, LINC03042, C9orf85, AKIRIN2, BAZ2A, DDX60, ADORA1, C21orf58, ANAPC11, ANKRD63, ADAMTS12, DYNC2LI1, BZW2, COX6B1, AARSD1, DENND1A, ACOT11,
DLEU1, ADO, DGAT2, CSNK1G1, CCDC136, DHX8, BTG1, EMP2, AGPAT1, LINC02908, COL4A5, DAPK3, DRG1, ARL4D, ACTG2, EIF4E, CYP1B1, AMIGO3, DSTYK, DDIAS, CTSL, CYFIP1, ACADVL, ANXA2R, BARD1,
PRXL2C, CALU, EMILIN1, CENPU, ALKBH4, CUL1, CDV3, CLCF1, EIF3G, EED, BIRC2, EIF2D, ARFGEF1, DCAF5, DNAJC18, CPNE7, DPP3, EIF1AX, ADIRF, COQ8A, ART5, SLIRP-OT1, DDX11L10, ARHGEF2, ACTBL2,
ANKRD36, CFAP68, BNIP3L, ACTR3, DIPK2A, BATF2, MISO1, DCAF6, COX17, EDN1, ADAT2, B4GALT5, AP4E1, DNAH10, CCDC144NL, EME2, C3orf80, ACAA2, CNEP1R1, COL6A1, ARHGAP21, POLR1G, ANKRD18B, ANAPC16, BICDL3P,
EML6, COQ4, CD80, ARHGEF10L, DOCK7, CTXN1, BCL9, ACAA1, BCKDHA, C8orf76, VSIR, COBLL1, CDH24, ANAPC10, CRYBG1, ATP8B2, DUSP6, C1orf53, FAAP20, CCDC169-SOHLH2, CRBN, MCUB, ASAH1, ATL1, CCDC169,
ACOT8, DNAJC22, ABCF2, CAPZA2, ANXA11, CTSV, COL12A1, APH1B, CDC42BPA, CLN3, CEP63, ADAMTSL2, ACYP1, DISP1, CCDC12, DMAP1, ACOT4, BAG1, BTBD1, COL8A1, ELOVL4, CD81, ANKRD6, DENND5B, ARHGAP22,
ADNP, BCS1L, CHMP5, ARHGEF17, COMMD3, CDCP2, BIN1, CDC40, CBLN2, COMMD6, ABCD3, COL5A1, ANKRD18DP, COG1, CAPZB, ACADSB, C1QL4, C1orf52, ANKRD20A4P, ASB16-AS1, CCDC137, B3GNT2, DCXR, ILRUN, ACSS2,
ASGR1, ATP5MJ, PGCKA1, CHST11, BOD1L1, ACVR2A, CCDC159, ALG9, AXIN2, POPDC1-AS1, CLCN3, ATP10D, CHCHD10, CLUH, ASF1B, EFCAB7, BCAP29, ASB5, EML1, AKT2, COL23A1, COL11A1, CCDC73, DGKE, MIDEAS,
EPB41L5, CEACAM8, ARHGAP17, ASAP1, BMAL2, CCPG1, ABCF3, POPDC1, CRIP2, CAV1, CELF5, CDH2, CBS, COMMD3-BMI1, DKFZP434A062, CNNM3, CNOT6L, ELL2, CRK, BCAS4, ARPC1A, ARHGAP5, BPTF, CCR10, DCAF15,
DENND5A, CREBRF, C21orf91, KCNJ5-AS1, BCL11A, CMIP, COMMD2, CEP70, CD38, ASB16, BAG3, CCDC71L, ENOX1, EIF3J, DLX3, CAB39L, CPEB3, COG3, ODAD3, GRK2, AMOTL2, ENAH, ARG2, ABCB6, AKAP8,
UTP25, EGR2, ELFN2, ATP6V1D, CHD7, DCAF12, CCL27, CCDC24, CDK5RAP3, CACNA1C, CDK6, CEBPD, ATP5PO, IFT38, CD6, ATIC, CEBPE, CSTB, DCAF10, CNNM2, COL1A1, CLDND2, ELOVL3, DRAM1, ADGRG2,
CCDC134, CD274, AGK, ADM, DIRAS1, DTNA, CNGA3, CTSZ, ATRN, CAMSAP1, CALM1, DDX31, DLL3, VPS26C, EMILIN2, CDKN2C, SLC49A4, CEP41, ACBD4, AMD1, AP4M1, ANTXR1, AZIN1, ASPH, CSPP1,
DIAPH3, CCDC63, DPH1, ARL5B, CSMD3, ADAM23, ANGEL1, DGKD, CCP110, ATP5MG, ADPRS, ABI2, COX6A1, CELSR1, C16orf86, ARHGAP4, SPMIP3, API5, ALYREF, EBF2, ALK, COL4A2, CREBZF, ANKRD28, DDX41,
CRADD, BCAP31, DLEU2, CSF1R, CCAR2, EHD3, CAPZA1, CYB5R3, DGCR2, ENKUR, APPBP2, CALB2, DNMT3A, CYC1, AVIL, CLDN12, CISH, DHRS12, ART4, CYB561, CBY1, ATN1, TEDC1, CTNNB1, ASXL2,
ARL2BP, CBLB, ARPC3, ENOSF1, ARHGAP18, EIF3I, EMID1, DNAI7, DENND6B, DCN, COL1A2, C1GALT1C1, NOPCHAP1, CTNNBL1, NCBP3, AKAP10, CASZ1, DYNC1LI2, ABHD6, AFG3L2, DDX23, PHAF1, AMMECR1L, BMP4, CDC42SE1,
APOB, ENDOD1, CDK16, BEND7, CSNK1G2, C9orf50, CDC42EP4, DDHD1, DIP2C, ANKIB1, CSF3, DLG1, ANKRD53, DENND4B, TEX55, BCL10, BBS10, CZIB, CDC42EP1, APP, ANKRD39, COCH, ATAD2B, BCL2L1, ACBD3,
DENND1B, ARV1, ABCA2, AIPL1, C9orf78, ACOT2, ARHGEF12, ALG10B, SGF29, AFP, CMTR1, ELMOD2, ADAMTS9, CST9, DYNLRB1, AGFG1, AP2M1, RPP38-DT, CRYAB, ATF4, AP1G2, ARL4A, AQP7P1, BOLL, BMPER,
ABHD17C, C1QTNF2, DOCK6, CYP3A7, AP2A2, ADAMTS7, APCDD1, IL40, CFAP45, C1orf220, ADCK1, DCTD, ODAD1, A2ML1, CSRNP1, ANKRD50, CDH4, BMP1, CCT7, ARIH1, C9orf43, DACT1, CALCB, CSK, GOLM2,
BECN1, DDAH2, COL5A2, ANO9, CEP85, ARHGAP26, CD58, CPNE4, ALKBH3, DYNLRB2, AKAP8L, C5orf15, CITED2, ARHGEF1, ANKHD1, CAPN15, EARS2, CD200, C1R, CDK19, BTN3A1, EBNA1BP2, CHAC1, CBX5, CSNK1A1,
CCDC175, CUX1, ELMO1, AQP6, ALMS1, ATP6V1G1, CCNJL, DOCK4, DRAXIN, ANKRD12, CASP8, AGL, CMTM7, ALDH7A1, XTBD1, CHCHD3, DPM3, CHRDL2, ZFTA, CKB, CD44, C1QBP, ATP5MC2, CGB8, AGO1,
FAM241A, AAGAB, COL7A1, CERK, AP2S1, DMXL2, DENND3, BTBD19, CPNE2, ANKRD16, CYSRT1, ACSL3, ABCA1, ACTN4, DUS4L, DUSP23, C14orf119, ADAM15, CASK, COL8A2, CKAP4, ARFGAP3, ATP13A2, BAZ1A, ADAMTS6,
ADGRG6, CIMIP6, DCUN1D3, RADX, BICC1, APCDD1L, BACE1, ASTL, APOL6, CKLF, CTIF, CTHRC1, DAPK2, ACTL10, BLM, CORIN, CRABP2, ARTN, BMPR1B, CCDC107, CBLL1, CARS2, CDC25B, CLASP1, SMIM29,
ACE, CRYZL1, ABCB7, DPY30, CUTC, CT62, AP3M2, INAVA, DOCK9, ABI1, CERCAM, C4orf33, LINC02902, ODR4, CDKN1A, DERL1, CPSF1, EIF3A, LINC02210, BAG2, ACOT9, ARID3B, AQR, CORO2A, ARHGEF39,
ADAMTS1, COG7, AJM1, DEF6, CORO2B, ARID5B, DLG5, DOCK5, ARL2-SNX15, AGO2, CHST3, ASAH2B, DPF3, BCL2L11, EOGT, MACIR, BMERB1, CLMP, BTBD18, CHAF1A, DISP2, EFR3B, CPQ, CDCA4, CBL,
VPS35L, ABCC1, COIL, BLOC1S1-RDH5, C6orf89, AEBP1, DNAJC14, CCDC149, COPZ2, C2orf68, AUP1, ABI3BP, ABHD14A-ACY1, ALG3, COA5, EDEM2, AKAP12, CIZ1, CMTM2, DPH7, BAK1, CRLF3, CDKL1, CFAP61, ARL4C,
GSDME, ARNT, ACTC1, CA13, ENC1, CD99L2, CES2, BTAF1, ALDH5A1, C2orf42, BIRC3, CCDC34, ARK2N, DUSP7, AK3, EPB41L2, CYP26A1, ECH1, CLIP1, CIAO1, CLIC4, EP300, S1PR3, AIRIM, ECHDC1,
DNAJB9, RIOX1, DDHD2, CCDC83, CCDC39, ANO10, CDH23, CDADC1, CACYBP, CTR9, BCO2, CHAC2, CTNNA3, CDK5RAP1, AMZ1, AVEN, AADAT, CBFB, EPAS1, ADCY1, GPAT3, COL14A1, C1orf198, CABIN1, SPRING1,
DIRC3, ANGPTL2, CCNL2, CUL3, ANKRD2, ENO4, CTNNA1, ARPC5L, CEBPZ, APBA2, COLEC10, C15orf40, EML3, APOO, CMTM4, DPYSL3, ANP32A, EFNB1, CD160, ANAPC7, EGLN2, EIF3F, CUL4A, CDK3, ADSL,
CHD9, CASC3, C6orf120, ATP6V0A1, AKR1C2, CMPK1, ENG, DLX1, CUEDC1, CLPB, ACSL1, DYNLT1, EPC1, AOC2, CHST14, ATG4C, DKC1, B3GNT5, EEPD1, EDRF1, EPHA6, ATG7, ARID1A, UQCC6, CCM2,
BTBD7, CTSO, ARHGAP20, C19orf12, B3GLCT, AK9, CNOT11, DDX55, CLEC11A, ECM1, CDIN1, ENTPD6, ABCC4, CBX6, ELOVL6, CCT8, CYCS, DVL1, DUT, CEP164, BTN2A3P, CREB5, STMP1, CTTNBP2NL, COLEC12,
CIITA, C2CD3, BNIP1, DPY19L1, COX4I1, CATSPER2P1, C1orf21, ATXN2L, ATP6V0D1, ARHGAP5-AS1, CCDC87, CREB3L2, CCNL1, BDKRB1, DDAH1, CREB3L1, DPP8, CNKSR3, C3orf36, BOC, DGKA, SPMIP4, ALG10, ACVR1C, EFEMP1,
ATP5F1E, BCL11B, E2F3, CYTH4, COX7B, DNAJB14, AGMAT, CTNNAL1, CCNF, CHGB, AIRE, CSPG4, CHST2, ABCG2, ANO6, CHIC2, ANKLE1, CYP20A1, DNTTIP1, DNPH1, CYB5R1, AAK1, ATP8B3, CA11, DHX34,
ANKHD1-EIF4EBP3, C19orf73, AHSA2P, CEP57L1, COL6A3, ABHD5, DIAPH2, CTH, ABCE1, DDIT4, ARMC9, COQ6, CABLES2, BLOC1S5-TXNDC5, DLG4, ANO1, CENPB, CPSF3, ALAD, ANKRD17, DNMT3B, CATSPERT, ALG12, CCDC102B, LINC02870,
LINC02913, ANKDD1A, BLOC1S5, AASDH, ACOT1, ANKRD18A, C2CD2, AP2A1, COL15A1, ARAP1, C16orf46, AACS, ANP32B, EIF5B, ARSJ, COMMD1, DEFB121, AP1G1, CDS2, C12orf56, BRWD1-AS1, GON7, ZFTRAF1, DPH5, AGBL5,
CEP120, ACVR1B, AP5S1, DNAJC15, CACHD1, CAD, CSTF2T, KICS2, CFAP77, CARHSP1, CACNA1A, C11orf71, CYB5D2, ACAD8, DALRD3, C3orf18, DGAT1, ANXA4, MRNIP, DIRAS3, B4GALT4, SELENOH, DHRS13, ATOH7, ECHDC2,
DNM3OS, DNASE1, C9orf163, FAM241B, DLK2, DAGLA, CASC2, MOSMO, ACSL4, BTBD17, BHMT, ARHGEF18, CDK9, CHKA, CFAP210, CRYZ, ANXA7, ABCB8, ATG9A, CYP27B1, ANKAR, CDKN2B, ATG14, ARMC12, ADAM12,
APOM, CEACAM1, ARSB, CYB5D1, CLU, CDKN2A-AS1, ASAP2, TRMO, ANKS1A, DTD2, CDK13, CLTCL1, DIP2B, EFL1, ATP6V1G2, CAPN1, DVL3, COL24A1, CASKIN2, EIF4H, CNPY3, AEBP2, DNAJC13, DDX20, DOT1L,
DTWD2, ASNS, DACT3, DDR2, ADD3, CABCOCO1, BAALC, ACIN1, EGFEM1P, CHST13, DDX18, CFAP298, COG2, CCR1, DESI2, ARHGDIA, CCDC126, DHTKD1, ANGPTL4, FAAP100, AGA, DKKL1, DLEC1, DUSP22, EMP3,
ALDH1A2, ADAM19, ENO2, ADSS1, AMACR, SAXO5, BPI, AKAP5, AXIN1, ELL, CDC26, DCP2, CDAN1, CDKN1C, ARID4B, DYRK1A, CEP135, C20orf96, ADAMTSL5, CSRNP2, DEAF1, CPS1-IT1, CDK2AP1, AQP11, ASB6,
COL9A2, CALM2, CENPV, CD209, CAV2, ECE1, CDA, CNOT7, CNTFR, CENPH, EMSY, C1RL, CFAP57, BMAL1, DAZAP2, COXFA4L3, ADAM10, ATG10, CCBE1, ABCA3, CNTNAP1, ARMCX5-GPRASP2, APMAP, ATP5F1D, C1orf56,
CTTNBP2, CCDC9B, AP1S2, CA2, ANKRD10, ALOXE3, ABCA15P, DECR2, ADORA2B, CEP104, ADPGK, DGKH, CPED1, EMP1, APOLD1, CXCL3, CETN2, CDC20B, ENOPH1, C1GALT1, EHD4, ARSK, DUS3L, TMEM268, DHX38,
CHCHD4, EIF2AK3, ATF7IP, EEF2, CCDC42, BRCA1, DTL, C1orf50, DCUN1D4, ARL9, EIF2B2, CRIM1, ASF1A, BRPF3, DRP2, BCL6, APLP2, EMC1, CLDN6, C3orf52, CAPN5, C1orf35, AKR1B15, CLCC1, MIR4453HG,
AP4B1, CTBP2, ARL5C, ADRA2A, DPAGT1, BRD4, CACNB3, BTBD2, BBS5, HROB, AGO3, DPH2, COX14, BCAR3, CTDP1, DRC12, CKLF-CMTM1, DNAJC11, ANKRD42, CCDC7, CYP26C1, ADAP1, AUH, CSAD, DRD1,
CENPT, TCIM, ATP2B4, ATP6V1A, ASCC1, DSTN, INTS15, EIF4A3, CFAP20DC, WHRN, EIF4A1, ADA, ABHD18, ACTB, CLIP3, CEP126, CAMK2B, EFNB2, ATP2A2, CFLAR, CPD, C12orf75, ELP5, CA12, CHCT1,
ATF5, ALG14, CDH6, CFAP410, ALPL, CHD1L, CEP57, DOK6, AP1S3, DHCR24, DDX3X, BEST4, REX1BD, ADAMTS2, CNPY1, EFEMP2, EIF4EBP1, ANGPTL5, ATP9A, C4orf36, CASKIN1, NICOL1, CPT2, DHX35, ALKBH1,
CTSB, ABTB3, CASD1, CACNA1S, AMFR, ANXA5, ABHD2, CNBP, DCTN6, CLGN, ARF6, DEPDC1B, ASB1, CDON, CREBBP, LINC02716, EPHA1, DNM2, EID1, CREG2, CCNI2, ADGRL2, CCDC9, DUSP13B, CUL5,
ANKRD33, BBX, ARIH2, DDX21, ATMIN, CCDC144BP, DPYD, CATSPERG, ATP1B3, CNN3, BAIAP2L1, ELOVL5, ENDOG, C18orf54, BTBD6, BICDL1, EIF6, ASB2, MIA2, CHN1, AQP3, ALKBH2, CARD9, COQ8B, CLIP2,
DRAP1, CAB39, CDC42SE2, BICD2, C16orf95, ADRA2B, CHEK2, ARHGAP23, ADK, C8G, C20orf203, CPEB4, DKK1, CRACR2A, BHLHE41, EI24, ATXN2, DUSP5, AKR1B1, EIF2B3, C2CD2L, AKAP9, ASL, SPACDR, BATF3,
CDK17, EPB41L4B, TMEM267, AP3S2, BACE2, DEFB132, SHLD1, EDF1, BRWD1, CCDC138, DHRSX, ELOVL2, ATG101, ABT1, DTWD1, CDR2, ARMC5, CAMSAP2, BMP2K, C6orf52, LINC02875, DDX59, CBLN3, CTDNEP1, DANCR,
CAST, EGFR, CLEC12B, AMER1, COX7A2L, SPINDOC, DHRS7, ATP10A, CCDC157, ELN, BCL9L, EEF2K, CETN4P, CIDECP1, CAP2, BAHD1, CMKLR1, COTL1, BRSK2, AAAS, COX8A, ANKRD13B, C12orf57, BOK, EIF2S1,
ARFRP1, APBB1, CATIP, CCS, COL13A1, CARF, COLEC11, DNM1, CCDC40, DAD1, B3GAT2, ARRDC3, CENPO, ATP11A, CYB5A, CCDC61, CD300LG, CLTA, ACACA, ALDH6A1, APOE, CDCA7L, EDC4, ADRA1B, COPZ1,
AGAP1, CCT2, AMN1, ACTR8, ADAMTS17, ANXA2, ARL15, ABHD17B, C11orf86, DHX15, CATSPER4, BEND6, CAMK2N1, BIVM, COX20, COX15, EHD2, EFCAB11, EHD1, ANKRD20A2P, CUL9, CDPF1, COA8, CD47, DAAM1,
EML5, ANKMY1, APOBEC3C, DOP1A, CISD2, ADAMTSL4, C8orf44-SGK3, CYP2U1, AHCYL1, CYTH3, CRYL1, ARFIP1, ATP9B, BAG5, DMD, COG8, AHCYL2, ENKD1, ABR, CERS6, BLOC1S4, ABHD12, EHMT1, COL4A6, DBNL,
EIF4G2, CDK14, CBR3, CYBC1, ABHD14A, CSGALNACT1, ADAM9, BARHL1, ARMCX6, ACAP2, ESS2, ACCS, DENND2C, ANKRD36B, CDC42EP2, CFAP184, CBX3P2, CCDC50, DMRTA2, BABAM2, ANKRD33B, EEF1D, CAMTA1, DDI2, CELF6,
DAAM2, DISC2, EMC4, CREM, DCAF17, ARHGEF40, CCDC117, ECI1, ATP6V0E1, AHR, ATAD2, BOLA3, CNN2, CD109, DCC, DPP4, CELF1, ALG6, CEP192, ARHGAP1, AFF1, CASP3, EDNRA, BCL2, COPRS,
CDK2, CHRAC1, CDNF, RIGI, CPA4, CSRP2, EBF1, DIAPH1, ATG16L2, BAMBI, LINC02693, BTBD3, ELP2, BNC2, ANKRD19P, ALG1L1P, CYB5B, EIF2B5, FSAF1, ARHGEF28, ANKRD13D, CCDC82, CREB3L4, DHRS4, CHST7,
CENPL, CNTD1, CLOCK, YJU2, CTDSP1, ACTL6A, BBIP1, CRTC2, CA14, DMTN, DBIL5P, ANKRD46, DCBLD2, HAPSTR1, BGN, ARHGAP29, CHD2, BMP6, ATXN1, ATL3, ELAC1, BCRP2, CNTN5, CDC34, CHSY1,
APBB2, CFAP97D1, ALCAM, DNAJC3, ANKRD44, B3GALT4, FAM194C, DIP2A, CCDC85C, DYNC2H1, C9orf40, BMS1P4, BEND3, BOLA3-DT, CXXC5, BMPR2, C3orf49, COLCA1, DCTN1, CEMIP, BCL7B, AMPD2, CAPRIN2, EMC3, DCLRE1C,
ACADS, ADCK5, EHBP1L1, CARNMT1, COPS4, CIB1, CENPS, COX10, CCDC178, CNNM4, CYP4V2, BRD3, AREL1, C4orf46, CNOT2, ADRA2C, CAMLG, ARPIN, CXCL2, CMTM3, C15orf61, CD82, CRH, CASP7, DLC1,
BDNF, DORIP1, RBIS, TRIR, ACP2, ELAVL3, BRD7, CRIP1, ACAD9, EFHD1, EOMES, ARID3A, CLDN23, C14orf132, CHM, CHRM2, CDKN2AIP, ACTR6, COA1, ELMO3, CIMIP5, CCDC148, B4GALNT1, AIFM1, EEA1,
COL16A1, ARHGAP19-SLIT1, CATSPERD, CES3, DUSP3, ENSA, ARL2, BOK-AS1, ELK4, ENPP1, CTSK, BTF3L4, FIMP1, CAMK1, CXCL5, EPB41L4A, RUSF1, ARMC7, APPL2, CDC7, COG6, BRAT1, CHRM1, ADH5, ECI2,
CCSER2, DYRK3, ELF5, DSN1, ATXN10, ADAMTS10, ATP6AP1, E2F5, CORO1C, DNMBP, ADAMTSL1, CDC123, CRYM, ANGPT1, EMC8, PRMT2IP, CDH13, DENND6A, AQP7, DUSP14, CHD8, BLVRB, CDK7, CCNI, ATE1,
AKIP1, CNST, BRAF, BANP, MIR1915HG, EOLA2, COLGALT2, CDC20, ADAMTS15, CNOT3, ADARB1, BRF2, C11orf24, C10orf88, BZW1, DUSP18, DAZAP1, C2CD5, ATXN7, ADAMTS16, ARFGAP2, ARL6IP4, CENPS-CORT, DHRS3, ARHGEF10,
C1QC, CRB2, CTC1, DIO3, CABYR, CCT6A, AOX1, AMZ2P1, BOD1, LINC03040, CLBA1, C1QTNF1, LINC01621, CCDC142, CRTC3, CLNS1A, CORO1A, MTRES1, B3GALT6, COPS8, ACHE, BNIP3, CDC73, CASP10, APOA5,
DFFB, ATP1B1, ADISSP, APOL2, ARNT2, COL21A1, CCDC121, ABHD14B, CTDSPL2, CD8A, CSDE1, C1orf115, PKD1L1-AS1, CERS1, C11orf68, EPB41L4A-AS1, CYB561D1, ACVR1, CARS1, CRISPLD2, ARHGAP19, ALS2CL, ARHGAP27, CD248, CKAP2L,
CC2D2B, AOPEP, CLDN1, ARRB2, AHSA1, CD14, CASP2, BDKRB2, CACTIN, MUCL3, CDC14B, DUSP16, EPC2, CFAP119, ABCD1, AMOTL1, CTBS, CCSAP, CFL1P1, AAMDC, ARF5, CDK8, COL6A2, BBS4, B4GALT1,
AGBL3, CERT1, ARID1B, DNAL1, EIF2S3, CLDN11, DOK2, CRELD1, ATAD1, ADAMTS5, CELSR3, ARHGAP31, EIF1B, BLOC1S3, BCR, CBFA2T2, CHMP1B, ACYP2, DTX4, BASP1, CNRIP1, CRELD2, CPE, FYB2, DNAH3,
BCL7A, POU2AF3, ACTR1A, APOA1, BRK1, ATP6V1F, ANKRD31, DCTPP1, CRIPT, CPEB2, ATXN7L1, COL27A1, CSHL1, CXorf58, CCDC171, TMEM250, ABCB9, CPNE1, ALKBH8, EIF4E1B, ANKRD11, ACBD5, ANXA1, AXL, ATOH8,
COQ2, CTSC, CDHR2, COG5, CCT6A2P, ALDH3B1, ACTR1B, ADAR, ANKS6, CIB2, COMMD8, EAPP, BRMS1, ATF6, DOC2GP, ASPHD1, CXCL12, DPY19L4, ARSI, DYNLL1, AP3B1, CHTOP, CD164, EDEM3, ADAMTS8,
PCOTH, AP3M1, CARD16, ANXA2P2, CDKN2A, CDKL4, CRKL, AGFG2, BIN3, DSP, ANTXR2, BICD1, BIK, CAMK2D, DNAAF3, ASH2L, ATXN3, ARHGAP42, ACAP3, CYP51A1, CENPN, CPT1C, ELF4, ELK3, CAT,
CFLAR-AS1, DUSP4, AK5, CMAHP, C1S, EIF2AK4, DYNC1LI1, AAA1, ARFIP2, AKIRIN1, ALG5, ADRM1, ECE2, BAZ2B, EGR1, RTL10, ARL8B, CD276, CACNB2, ASS1, ARL6IP1, CRY1, CSGALNACT2, CSTF2, ANKRD52,
SVBP, ARID2, ARPP19, GPAT4, CCDC85A, CLHC1, EP400, CCDC6, CCDC150, CYP2A6, DSEL, CXCL1, STUM, BNIP2, DCAF16, ATP5PF, APRT, EFHC1, CDIPT, CBR4, ABL2, AAMP, ABHD11, CAMTA2, AFAP1,
ADAM17, ECSIT, BMS1, CROT, CCDC97, ABCC5, CNDP2, DGUOK, CGRRF1, CLDN2, CDKN2B-AS1, CCDC124, SNHG28, AJUBA, CCDC110, CCN2, CRCP, CARM1, CDRT15P3, DCLRE1B, DDX60L, ELL3, CSTPP1, C17orf67, DTD1,
CYREN, DMPK, ATXN1L, DCLK2, SAMTOR, ADGRB2, ARHGEF16, BTD, AIMP2, CCDC92, AMIGO2, BBS12, AIG1, ATL2, DENND4A, CAGE1, CDKN1B, AKAP17A, C8orf44, COMTD1, ADAMTS3, COL20A1, DHODH, ABTB2, CC2D1B,
PALM2AKAP2, ABCA17P, EPHA4, CTBP1-DT, ASIC1, CTSA, CADM1, CCL1, ATP6V0E2, CAPN2, EPHA2, DEPTOR, ANLN, DNAAF2, CAPN10, ADIPOR2, CFDP1, ANKMY2, ANKRD37, AHDC1, ABLIM3, CAMK4, CPZ, ARHGAP10, DCK,
CEP85L, ATF3, ASCC2, DUSP10, AHSG, ADAMTS14, CUL7, CSF1, COA3, CTBP1, EIF4G1, SLF1, B4GALT6, ENTPD7, BCL7C, CAAP1, DYNC1I2, CASP6, CPN2, AKAP13, CCDC127, ANKZF1, UQCC4, CSRP1, CAMK1D,
ACER2, CCNA2, EMB, CALD1, ACOT13, CDC37, ARMCX5, ANAPC2, COPS3, CSNK2A2, DYRK2, CTNS, ADSS2, ASAP3, BLOC1S1, ELP3, ARPIN-AP3S2, CNIH1, ADGRA2, C3orf62, DGKI, ANAPC13, ALS2, AP4S1, EIF4ENIF1,
ATP1A1, DECR1, ANKRD20A1, CDC42EP3, C1QL3, BAIAP2, COPS5, ALG8, DOLK, EDEM1, ELMOD3, BCL6B, CCDC18, CEP95, CCDC85B, CD99P1, CMTR2, DAB2, EIF4EBP2, CHPF, CYSTM1, EIF2B4, ARL3, DDX11L2, BMPR1A,
DLX2, DDX6, BRWD3, AGPAT4, CRYBB2P1, CCDC88C, MIR646HG, CIART, CASP8AP2, ARIH2OS, ATP7A, ATXN7L3, DRC2, ELOF1, DDX5, CEBPB, ABHD4, BLMH, ATG4B, DENR, KYAT1, ATP5ME, DHRS4-AS1, DIRAS2, AGRN,
DZIP1L, AHCY, RAB5IF, CCNE2, EFHD2, ADCY9, DNAJC25-GNG10, ANKRD20A3P, CCDC88A, CD55, COPS7B, B3GALNT2, C8orf82, GATD3, E4F1, CFAP52, CFAP276, ATF1, DPEP3, E2F7, CYBRD1, BPGM, ANO3, EDIL3, ACO1,
COQ10A, ABHD3, ANKH, C1RL-AS1, ATG13, BMF, LINC02872, CBX4, ADM5, DUSP11, EFCAB6, CNPPD1, EEF1A1, ANAPC5

Set: RAD21_IMR-90_hg19_1
